Organism: Homo sapiens
Source: Enrichr library DisGeNET
Set type: genes associated with a disease
Resource: https://www.disgenet.org

Genes (47):
H19, DPPA2, ERCC1, KITLG, GDF3, NANOG, IGF2, ALPG, SHH, HIC1, LIN28A, TPM3, PIK3CG, CTCFL, TP53, SCNN1A, MYCN, PIK3CA, KCNQ1OT1, EZH2, TCF3, TRIP13, BRCA2, SUN2, DPPA3,
DMRT1, FOXD3, ALK, CD9, PLK4, PIK3CB, TNFRSF8, PAK4, ERCC4, MYC, MIR221, GPC3, SLC2A3, BUB1B, PHC1, POU5F1, NTRK1, CCNB1, HTN1, PIK3CD, CDK1, ATF7IP

Gene list: Embryonal Neoplasm
